Organism: Rattus norvegicus
Source: miEAA, miRWalk Pathways mature

microRNAs (21):
rno-miR-1-3p rno-miR-124-3p rno-miR-132-3p rno-miR-146a-5p rno-miR-15a-5p rno-miR-16-5p rno-miR-18a-5p rno-miR-199a-5p rno-miR-206-3p rno-miR-21-5p rno-miR-23b-3p rno-miR-290 rno-miR-29a-3p rno-miR-30a-5p rno-miR-30b-5p rno-miR-30c-5p rno-miR-30d-5p rno-miR-30e-5p rno-miR-320-3p rno-miR-322-5p rno-miR-494-3p

microRNA set: WP68 Androgen receptor signaling pathway
